Organism: Dictyostelium discoideum
Source: Gene Ontology annotations
Aspect: cellular component
Evidence codes: IEA electronic annotation

Genes annotated directly: located in, IEA (6):
- cryS (crystal protein)
- D2 (hypothetical protein)
- DDB_G0276969 (hypothetical protein)
- DDB_G0283087 (carboxylesterase, type B family protein)
- DDB_G0285555 (hypothetical protein)
- DDB_G0291344 (carboxylesterase, type B family protein)

GO term: esterosome membrane
The lipid bilayer surrounding an esterosome. This membrane has characteristics of rough endoplasmic reticulum (RER) membranes.
Identifier: GO:0033118
Parent terms: is a cytoplasmic vesicle membrane; is a bounding membrane of organelle; part of esterosome
